Organism: Homo sapiens
Source: miEAA, miRPathDB GO Biological process mature

microRNAs (3):
hsa-miR-222-3p, hsa-miR-4526, hsa-miR-3660

microRNA set: protein localization to cell cortex
